Organism: Homo sapiens
Source: Harmonizome dataset HPO Gene-Disease Associations
Set type: phenotype
Association: gene-phenotype associations by mapping disease genes to disease phenotypes
Measurement: association by data aggregation

Genes (28):
- MMACHC (metabolism of cobalamin associated C)
- PCCA (propionyl-CoA carboxylase subunit alpha)
- PDHA1 (pyruvate dehydrogenase E1 subunit alpha 1)
- OTC (ornithine transcarbamylase)
- DECR1 (2,4-dienoyl-CoA reductase 1)
- MTR (5-methyltetrahydrofolate-homocysteine methyltransferase)
- PCCB (propionyl-CoA carboxylase subunit beta)
- ASL (argininosuccinate lyase)
- AASS (aminoadipate-semialdehyde synthase)
- MRPL3 (mitochondrial ribosomal protein L3)
- GLYCTK (glycerate kinase)
- MTRR (5-methyltetrahydrofolate-homocysteine methyltransferase reductase)
- TMEM70 (transmembrane protein 70)
- PDHX (pyruvate dehydrogenase complex component X)
- GCSH (glycine cleavage system protein H)
- MMADHC (metabolism of cobalamin associated D)
- CA5A (carbonic anhydrase 5A)
- ASS1 (argininosuccinate synthase 1)
- MMUT (methylmalonyl-CoA mutase)
- MMAB (metabolism of cobalamin associated B)
- MMAA (metabolism of cobalamin associated A)
- FBXL4 (F-box and leucine rich repeat protein 4)
- PSAT1 (phosphoserine aminotransferase 1)
- GUCY2D (guanylate cyclase 2D, retinal)
- PC (pyruvate carboxylase)
- GLDC (glycine decarboxylase)
- MTO1 (mitochondrial tRNA translation optimization 1)
- AMT (aminomethyltransferase)

Set: abnormality of serum amino acid levels
The presence of an abnormal decrease or increase of one or more amino acids in the blood circulation. (Human Phenotype Ontology, HP_0003112)
Link: http://compbio.charite.de/hpoweb/showterm?id=HP:0003112
